right lung rudiment vascular element
Mus musculus, Alliance of Genome Resources curated wild-type expression

Identifier: EMAPA:16736
Parent terms: is a lung rudiment vascular element; part of right lung rudiment
Aspect: anatomical structure

Genes expressed here (2):
- Pecam1 (platelet/endothelial cell adhesion molecule 1): (TS18, immunohistochemistry) PMID:8937744
- Sgk1 (serum/glucocorticoid regulated kinase 1): (TS15, RNA in situ) PMID:14613977
